Organism: Caenorhabditis elegans
Source: WormEnrichr library Coexpression Predicted GO Biological Process 2018
Set type: genes predicted for the term from their co-expression with genes already linked to it

Genes (200):
rbf-1, ser-2, ifta-1, unc-42, mec-18, glr-5, unc-14, acy-1, tbx-2, rhgf-2, hlh-13, jnk-1, sup-9, abts-3, mps-1, tbc-18, rgs-3, cmk-1, ceh-48, unc-3, unc-79, snn-1, gcy-32, ric-19, bbs-1,
atgp-1, dyf-6, sad-1, gsa-1, dyf-1, npr-18, cav-2, dyf-2, marc-4, osm-1, acr-2, ift-81, unc-2, pag-3, fmi-1, unc-36, glr-1, ccep-290, lim-7, bbs-2, ccb-1, acy-2, ptp-3, K07C11.10, mec-17,
rrc-1, mec-3, mks-3, arl-3, F09G8.5, lin-11, bus-18, mcp-1, odr-2, unc-38, unc-6, unc-41, his-41, tmem-231, daf-19, slo-1, ric-3, clhm-1, lgc-27, egl-30, tmem-218, glr-8, calf-1, unc-25, nphp-4,
mps-2, twf-2, F10E7.9, ZK792.7, syd-1, dyf-18, ces-1, plx-2, rgs-1, xbx-1, lgc-28, lgc-26, unc-80, mec-9, dep-1, F47G4.4, unc-43, gcy-23, unc-115, ift-20, ift-74, mks-1, twk-11, dhhc-11, unc-30,
bug-1, dma-1, ttx-1, aptf-1, osm-5, nmgp-1, tag-180, acr-12, che-2, cdkl-1, bro-1, lgc-4, vps-25, lgc-38, ceh-31, aex-3, mksr-2, inpp-1, che-12, hlh-6, cka-2, sol-1, C56G2.4, nphp-1, ets-5,
ldb-1, madd-4, jbts-14, lpr-6, lad-2, lim-4, sfrp-1, hlh-15, ast-1, mab-9, cpna-5, mec-2, cup-4, mksr-1, acr-14, ift-139, jkk-1, kin-29, mks-5, twk-43, ptb-1, tba-6, osm-12, Y57G11C.22, unc-86,
twk-35, B0205.4, F26E4.3, gcy-36, gcy-33, bus-17, abch-1, tyra-3, ceh-22, twk-17, sgn-1, mig-17, ceh-34, snt-4, B0198.3, snet-1, che-13, che-3, mks-2, qui-1, ins-6, vab-3, ehn-3, fax-1, bbs-8,
gcy-8, lgc-20, Y67D8C.9, zag-1, lgc-25, mapk-15, exc-7, mks-6, stn-1, lgc-39, lgc-23, che-11, gcy-18, egl-38, ceh-6, mdl-1, unc-4, osm-6, daf-10, lpr-1, syg-1, ifta-2, mec-7, nab-1, exc-5

Set: cilium organization (GO:0044782)
